Organism: Rattus norvegicus
Source: miEAA, GO Annotations indirect mature

microRNAs (6):
- rno-miR-134-5p
- rno-miR-10b-5p
- rno-miR-206-3p
- rno-miR-124-3p
- rno-miR-376b-5p
- rno-let-7d-5p

microRNA set: dendrite extension (GO:0097484)
